Organism: Homo sapiens
Source: Enrichr library Epigenomics Roadmap HM ChIP-seq
Set type: genes marked by a histone modification in a cell type, from ChIP-seq
Resource: http://www.roadmapepigenomics.org/

Genes (1570):
AAK1, ABCA1, ABCB4, ABCC8, ABHD1, ABHD14B, ABHD5, ABHD6, ABHD8, ABI3, ACCS, ACE, ACLY, ACOT1, ACOT2, ACSBG1, ACSF2, ACSL3, ACSS3, ACTA1, ACTC1, ACY1, ADAM19, ADAMTS10, ADAMTS12,
ADAMTS4, ADAMTS5, ADAMTS6, ADAMTSL1, ADCY2, ADCY4, ADCY6, ADIPOQ, ADM2, ADORA2B, ADRA1A, ADRB2, AEBP1, AGA, AGPAT1, AGPAT2, AGPAT4, AHDC1, AJUBA, AK1, AK5, AKAP12, AKT1S1, ALCAM, ALDH18A1,
ALDH3B1, ALPK3, ALPL, ALX1, AMHR2, AMN, AMOTL1, AMPD2, AMPD3, ANGPT4, ANGPTL2, ANKDD1A, ANKK1, ANKMY2, ANKRD33, ANTXR2, ANXA4, ANXA6, AOAH, APBA1, APH1B, APOA2, APOBEC3B, APOBEC3D, APOBEC3F,
APOBEC3G, APOBEC3H, APOM, AQP2, ARAP1, ARFGAP2, ARHGAP10, ARHGAP18, ARHGAP22, ARHGAP31, ARHGAP8, ARHGAP9, ARHGEF17, ARHGEF4, ARHGEF40, ARHGEF7, ARHGEF9, ARL4D, ARL5C, ARPC5L, ART1, ART3, ASAH1, ASCL2, ASGR2,
ASPRV1, ASTN1, ATAD5, ATCAY, ATG16L2, ATP13A2, ATP2B4, ATP6V0A4, ATP6V1B1, ATP6V1B2, ATP8B2, ATXN7L1, ATXN7L2, AVPI1, AVPR2, B3GNT3, BAIAP2L1, BAIAP3, BARX1, BATF2, BBC3, BCAM, BCAR3, BCAT1, BCL2L11,
BCL2L14, BCL6B, BCR, BDNF, BEND6, BEST2, BHLHE40, BID, BIN2, BIN3, BLCAP, BMF, BMP4, BRSK1, BSCL2, BSG, BST2, BSX, BTBD17, BTBD19, BTBD8, BTG2, BZW2, C1QTNF2, C1QTNF4,
C1R, C1S, C2CD2L, C2CD4C, CA11, CA14, CA6, CABLES1, CABLES2, CABYR, CACHD1, CACNA1S, CACNA2D1, CACNB1, CACNB3, CACNB4, CADM3, CALB2, CALM3, CALML3, CALR, CAMK1D, CAMKK1, CAP2, CAPN13,
CAPN9, CAPRIN2, CARHSP1, CARS2, CASP12, CASR, CAV2, CBLN3, CBX2, CBY3, CCBE1, CCDC12, CCDC124, CCDC134, CCDC141, CCDC42, CCDC6, CCDC63, CCDC78, CCDC8, CCDC85C, CCDC87, CCL2, CCND2, CCP110,
CCR10, CCR4, CD109, CD209, CD300LB, CD320, CD3G, CD44, CD52, CD7, CD72, CD82, CD9, CDA, CDC14B, CDC14C, CDC25A, CDC27, CDC42EP2, CDC42SE1, CDC7, CDCP2, CDH11, CDH17, CDH22,
CDH5, CDH8, CDHR2, CDHR3, CDK3, CDK4, CDK5R1, CDK5RAP3, CDKL4, CDX2, CEL, CELA2A, CELA2B, CEP41, CEP85L, CFLAR, CGN, CH25H, CHCHD6, CHMP3, CHRD, CHRM4, CHRNA4, CHRNG, CHST11,
CHST14, CHST3, CIITA, CIZ1, CKM, CKMT2, CLCN2, CLDN11, CLDN23, CLDN9, CLDND2, CLEC6A, CLEC9A, CLRN1, CMBL, CMC1, CMTM2, CNN1, CNNM4, CNPY3, CNTLN, CNTN2, COL14A1, COL15A1, COL16A1,
COL20A1, COL23A1, COL24A1, COL6A3, COL8A1, COMTD1, CORO2A, COXFA4, CPA6, CPN2, CPNE5, CPNE8, CPT1A, CRABP1, CRH, CRIM1, CRIP3, CRISPLD2, CROCC, CRY1, CRYGB, CRYL1, CSDC2, CSPG4, CSRP2,
CST9, CST9L, CST9LP1, CTSF, CUTA, CXCL1, CXCL17, CXCL2, CXCL3, CYB5D1, CYBRD1, CYFIP2, CYP1B1, CYP24A1, CYP2S1, CYP4X1, DAAM2, DAB1, DACH1, DACT1, DAPK2, DBH, DBN1, DBX1, DCAF4,
DCAF4L1, DCAF4L2, DCC, DCHS2, DCUN1D1, DDB2, DDR2, DDX43, DEDD2, DEF6, DENND1A, DENND1B, DENND3, DES, DGAT1, DGAT2, DGKA, DGKD, DGKE, DHCR24, DIO1, DIXDC1, DKK3, DLEU7, DLX1,
DLX2, DLX5, DMRTB1, DMXL1, DNAH11, DNAH5, DNAI2, DNAJB5, DNAJC7, DNM1, DOC2B, DOC2GP, DOK4, DOK6, DPAGT1, DPF1, DPP4, DPPA2, DPPA4, DPYSL3, DRAM1, DRD1, DSC2, DSC3, DTX4,
DUSP26, DZIP1L, E2F2, E2F6, EBF2, ECEL1, EDDM3A, EDDM3B, EFCAB10, EFNA1, EFNA3, EFNA4, EFS, EGLN3, EHBP1, ELN, ELOVL6, EMP2, EN1, ENC1, ENG, EPB41L2, EPB41L4B, EPDR1, EPHA1,
EPHA5, EPHB6, ERBB3, ERGIC1, ESR2, ESRP1, ESRRA, ESRRG, ESYT3, ETS1, ETV2, EVC2, EVX1, EXOC3L2, EXOC7, EXPH5, EXTL1, F10, F11, F13A1, F2RL1, FA2H, FAAH, FABP3, FABP7,
FADD, FADS1, FAH, FAIM, FAM110C, FAM120B, FAM149A, FAM171A1, FAM178B, FAM180A, FAM193B, FAM20A, FAM47E, FAM47E-STBD1, FAM50B, FANCI, FANCL, FBP1, FBXL22, FBXL7, FBXO22, FBXO24, FCER2, FECH, FETUB,
FEZF2, FGD3, FGF1, FGF4, FGFBP3, FGFR1, FHAD1, FHOD1, FKBP10, FKBP5, FKBP8, FLII, FLRT2, FLT3, FLT3LG, FMNL3, FMOD, FNDC4, FOXA2, FOXA3, FOXE1, FOXG1, FOXI2, FOXN3, FRMD4A,
FRZB, FSBP, FST, FSTL1, FUT1, FUT2, FUT2BP, FUT9, FXYD6, FXYD6P3, FZR1, GABRA5, GAL3ST1, GAL3ST3, GALNT10, GALNT9, GALT, GAP43, GAS2L1, GAS2L2, GCLC, GDE1, GDF11, GDPD2, GEMIN7,
GFAP, GFER, GFOD1, GGT5, GGT7, GIMAP4, GIPC1, GIPC2, GIPR, GIT1, GJC1, GLI1, GLIPR1, GLRX, GLS2, GLTP, GLTPD2, GMFB, GNA14, GNAI1, GNG11, GNG3, GNGT2, GOLIM4, GPHA2,
GPI, GPM6B, GPR149, GPR161, GPR179, GPR27, GPR37, GPR39, GPR4, GPR83, GPRC5C, GPRC6A, GPT, GPX7, GRB10, GRHL2, GRIA4, GRID2, GRIN2A, GRIP2, GRPR, GSC, GSDMD, GSTO1, GSX2,
GTF2IRD1, GXYLT1, GXYLT2, HAAO, HAGHL, HAND1, HAP1, HAS1, HAS2, HCLS1, HCN3, HCST, HDAC7, HDDC3, HEPHL1, HERPUD1, HESX1, HEXIM1, HEY2, HIVEP2, HIVEP3, HMGCS1, HNMT, HOMER3, HOTAIR,
HOXC10, HPX, HR, HRH3, HS3ST3B1, HSDL2, HSPA2, HSPA4L, HTATIP2, HTR2A, HTR3A, HUS1B, ICAM1, ICAM5, IER3, IFI30, IFRD1, IGF2, IGFBP4, IGSF3, IGSF9, IKBKE, IKZF4, IL10RA, IL11RA,
IL17B, IL17C, IL17RC, IL17RD, IL20RA, IL34, IL5RA, IL6, IL6R, IMPA2, INPPL1, INSR, INTS3, IPO13, IQSEC1, IRX3, ISG15, ISL2, ISLR, ITGA11, ITGA3, ITGAV, ITGB2, ITGB4, ITGB5,
ITGB8, ITIH4, ITPR2, ITPR3, IWS1, JAKMIP2, JPH4, KANK2, KCNA1, KCNAB3, KCNC4, KCND2, KCNE4, KCNJ3, KCNK6, KCNN3, KCNN4, KCNQ4, KCNS3, KCTD18, KCTD6, KDELR2, KDM2B, KDM4A, KDM6B,
KHNYN, KIAA0930, KIAA1549, KIF13A, KIF26B, KIF3C, KIF5A, KLF4, KLF6, KLHDC8B, KLHL3, KLHL35, KLHL6, KLK14, KLK5, KLK8, KLKB1, KNCN, KPTN, KRT7, KRTAP10-1, KRTAP10-10, KRTAP10-11, KRTAP10-12, KRTAP10-2,
KRTAP10-3, KRTAP10-4, KRTAP10-5, KRTAP10-6, KRTAP10-8, KRTAP10-9, KRTAP12-2, KRTAP12-3, KRTAP13-2, KRTAP13-4, KRTAP4-11, KRTAP4-3, KRTAP4-5, KRTAP5-10, KRTAP5-2, KRTAP5-5, KRTAP5-7, KSR2, L3MBTL1, LAG3, LAMA4, LAMA5, LAMB1, LAMB2, LAMC1,
LAMTOR1, LATS2, LAYN, LBP, LBR, LBX1, LCK, LCN10, LCN12, LCN2, LCTL, LDB1, LDHA, LFNG, LGALS12, LGI3, LHFPL3, LHX1, LIG1, LIMD1, LIN28A, LIN28B, LIN7A, LIPG, LLGL1,
LMO2, LMO3, LMTK3, LMX1B, LOXL2, LOXL3, LPAR5, LPIN1, LPL, LPP, LRCH4, LRFN5, LRP5, LRRC20, LRRC32, LRRC34, LRRC47, LRRC4B, LRRC55, LRRK1, LRRN1, LRRN2, LRRTM3, LRRTM4, LSAMP,
LSR, LTBP3, LYL1, LYVE1, LZTS2, MACROD1, MAD2L1BP, MADD, MAF, MAFB, MAGI1, MAML3, MAN2B2, MAP1B, MAP1S, MAP2K6, MAP3K12, MAP3K14, MAPK10, MAPK12, MARK1, MARVELD1, MASP1, MAST1, MAST3,
MAT1A, MATN3, MATN4, MB21D2, MBNL1, MC1R, MC5R, MCAM, MDFIC, MDM4, ME1, MECOM, MED12L, MEGF11, MEIS2, MEPE, METRN, METTL21C, MFAP2, MFAP5, MFSD6L, MGAT5B, MGST3, MICAL1, MIF,
MIR124-1, MIR124-3, MIR130A, MIR135B, MIR142, MIR148A, MIR149, MIR182, MIR184, MIR192, MIR193A, MIR194-2, MIR211, MIR22HG, MIR301B, MIR3154, MIR346, MIR489, MIR653, MIR9-3, MIR92B, MLKL, MLLT11, MLXIP, MMAB,
MME, MMEL1, MMP17, MMP19, MMRN2, MNX1, MOB3C, MOGAT1, MOXD2P, MPZ, MPZL2, MRAP2, MRGPRF, MRGPRX2, MRGPRX3, MRPL11, MRPL14, MRPL34, MSC, MSI2, MSMO1, MST1R, MT1X, MT2A, MTCH1,
MTFP1, MTMR11, MTMR4, MTX1, MUC17, MUS81, MVK, MX1, MX2, MXRA8, MYADM, MYBPC3, MYH14, MYH6, MYL10, MYL12A, MYL12B, MYL2, MYL3, MYL4, MYL9, MYLK2, MYLK3, MYO18A, MYO1F,
MYO1G, MYO7A, MYO9B, MZB1, NAB2, NADK, NAGS, NANP, NAT14, NCAPG2, NCCRP1, NCF2, NCKAP5L, NCR1, NCS1, NDNF, NDRG2, NDRG4, NDUFS2, NEAT1, NECAB1, NECAP1, NEFH, NEFL, NEFM,
NEK3, NEU2, NEUROG1, NEUROG3, NFASC, NFE2, NFKBIZ, NFU1, NHLH2, NHLRC4, NID1, NINJ1, NIPAL3, NIPSNAP1, NIT2, NKAIN1, NKX2-1, NKX2-5, NKX6-3, NMUR1, NOS1AP, NPAS1, NPBWR1, NPC1, NPC1L1,
NPM2, NPPC, NPTN, NQO1, NR1D2, NRADDP, NRCAM, NRL, NRP1, NRXN2, NSFL1C, NT5C2, NTN3, NTN5, NTRK3, NUDT7, NUP210, NUP85, NXPH2, OCIAD1, OLFML2A, OOEP, OPALIN, OPCML, OR10S1,
OR13J1, OR51I2, OSBPL10, OSBPL3, OSR2, OTUB2, OTX2, OVOL1, PACS1, PACSIN2, PADI6, PAFAH2, PAH, PALM3, PAM, PAMR1, PAPLN, PAQR7, PAQR9, PARP10, PARP14, PARP16, PARP8, PARVA, PAX4,
PC, PCBP1, PCBP4, PCDH1, PCDH17, PCDH7, PCDH8, PCDHAC2, PCDHGC4, PCP4, PCSK9, PDE6B, PDE9A, PDGFRA, PDGFRB, PDK2, PDPN, PDYN, PEA15, PEG10, PELI2, PER1, PERP, PES1, PEX16,
PFN1, PGBD5, PGF, PGPEP1, PHLDA1, PHLDA2, PHOX2B, PHYHIP, PI16, PICALM, PIEZO2, PIF1, PIGV, PIK3AP1, PIM1, PIP5K1B, PIP5KL1, PITX2, PKP2, PLA2G12B, PLA2G3, PLA2G4F, PLA2R1, PLAC8, PLAC9,
PLBD1, PLCB3, PLEKHA4, PLEKHA5, PLEKHA6, PLEKHA7, PLEKHG3, PLEKHG6, PLEKHH3, PLEKHO2, PLXDC2, PLXNA4, PLXNB1, PLXND1, PMEPA1, PMF1, PMF1-BGLAP, PNPLA3, PODN, POLD4, POLE3, POU2F2, POU6F1, PPARGC1B, PPBP,
PPM1L, PPP1R14B, PPP1R16A, PPP1R17, PPP1R9B, PPP2R1A, PPP3CA, PRAP1, PRCC, PRDM1, PRDM12, PRDM5, PRDM6, PRICKLE2, PRIMA1, PRKCE, PRKCG, PRKCI, PRKCQ, PRLH, PRLR, PROM1, PROM2, PROP1, PRORSD1P,
PROZ, PRR15, PRR16, PRR18, PRRT1, PRRT2, PRRX1, PRSS1, PRSS2, PRSS22, PRSS3, PRSS36, PRSS3P2, PRSS50, PRSS8, PSD4, PSENEN, PSMB5, PSRC1, PTAFR, PTER, PTGER3, PTGES, PTGES2, PTGFRN,
PTGIS, PTK6, PTK7, PTMS, PTN, PTP4A1, PTPN14, PTPN7, PTPRG, PXN, PYGL, PYGM, PYY, PYY3, RAB11FIP4, RAB15, RAB27B, RAB31, RAB3GAP2, RAB4B, RALGPS1, RALYL, RAMP2, RANGAP1, RAP1GAP,
RAPGEF3, RASAL3, RASGRF1, RASSF1, RASSF10, RASSF2, RASSF3, RASSF9, RBL1, RBM43, RBM4B, RBMS2, RBMS3, RBPJ, RCAN3, RFFL, RFPL1, RFPL2, RFPL3, RFPL4A, RFPL4AL1, RFX3, RFX4, RFX5, RGS9,
RHBDF1, RHBDL1, RHBDL2, RHBG, RHO, RHOV, RIMBP2, RINL, RIPK4, RND1, RNF103-CHMP3, RNF13, RNF144A, RNF149, RNF169, RNF182, RNF224, RNF39, RORC, RPH3AL, RPL22, RPL7L1, RPRD1B, RPRD2, RPS19BP1,
RPUSD3, RRAD, RRAGD, RSAD1, RSPO4, RTP4, RUSC2, S100A1, S100A16, S100A2, S100A5, S100B, S100PBP, S1PR1, S1PR3, SACS, SALL2, SAMD10, SAMD4A, SAV1, SAYSD1, SBK1, SCAF4, SCARB1, SCARB2,
SCARF1, SCGB1C1, SCGB1C2, SCNN1A, SCRN1, SDC1, SEC14L1, SEC14L2, SELENBP1, SEMG1, SEMG2, SEPHS2, SERPINA12, SERPINB3, SERPINB4, SERPING1, SET, SETSIP, SFN, SFRP2, SFRP5, SFTPD, SGCE, SGPP1, SGSM1,
SH2B3, SH2D6, SH3GL3, SH3RF2, SH3TC2, SHC4, SHISA5, SHISA6, SHROOM3, SIAH2, SIGIRR, SIGLEC15, SIK3, SIPA1L3, SIRAL2, SIT1, SIX2, SIX6, SLC10A1, SLC10A2, SLC10A4, SLC11A2, SLC15A2, SLC16A5, SLC16A8,
SLC22A13, SLC22A2, SLC22A7, SLC24A3, SLC25A1, SLC25A45, SLC26A8, SLC27A2, SLC27A3, SLC28A1, SLC29A1, SLC29A2, SLC30A10, SLC30A3, SLC34A2, SLC35D3, SLC35E4, SLC35G3, SLC35G4, SLC35G5, SLC35G6, SLC37A1, SLC38A1, SLC39A13, SLC39A14,
SLC41A1, SLC43A1, SLC43A3, SLC44A1, SLC45A4, SLC47A1, SLC47A2, SLC4A1AP, SLC4A3, SLC5A10, SLC6A9, SLC7A11, SLC7A7, SLC7A9, SLC9A2, SLCO2A1, SLCO4C1, SLCO5A1, SLFN12, SLFN12L, SLITRK1, SMAD3, SMARCC2, SMO, SMOC2,
SMPDL3A, SMPDL3B, SMTNL2, SMYD2, SNAP23, SNCAIP, SND1, SNN, SNORD35B, SNTB1, SNX15, SNX30, SOCS5, SOD3, SORBS1, SORBS3, SOX10, SOX12, SOX5, SP6, SPAG7, SPATA18, SPHK1, SPHK2, SPIB,
SPRED3, SPRY2, SPTB, SPTBN1, SPTLC3, SRA1, SRC, SRGAP3, SRL, ST14, ST3GAL6, ST8SIA3, STAMBPL1, STAR, STAT3, STAT5B, STBD1, STIM1, STK32A, STK32B, STRN, STX2, STX3, SULT1C2, SULT2B1,
SULT4A1, SUMO1, SUPT7L, SV2A, SV2B, SV2C, SYDE1, SYMPK, SYNGR1, SYNGR2, SYNJ2, SYT12, SYT2, SYT6, SYTL1, SYVN1, TACSTD2, TAF12, TAGLN, TAGLN3, TAL1, TAPBPL, TATDN2, TBC1D17, TBC1D5,
TBCA, TBKBP1, TCF15, TCF7L2, TCN2, TEF, TEKTL1, TESC, TEX19, TEX2, TFAP2E, TFF3, TFR2, TGFA, TGFB1, TGFBR2, TGM1, TGM2, THBS2, THBS3, THEM4, TIGIT, TIMP4, TIRAP, TJAP1,
TJP2, TK2, TLCD1, TLL1, TLR5, TM4SF1, TM9SF4, TMBIM1, TMC5, TMCC2, TMEM135, TMEM139, TMEM145, TMEM147, TMEM151A, TMEM184B, TMEM190, TMEM213, TMEM229B, TMEM238, TMEM26, TMEM278, TMEM37, TMEM40, TMEM53,
TMEM61, TMEM63B, TMEM63C, TMEM72, TMEM80, TMEM82, TMEM88, TMEM92, TMEM98, TMPRSS2, TMT1B, TMUB2, TNC, TNFRSF10A, TNFRSF10B, TNFRSF10C, TNFRSF10D, TNFRSF11A, TNFRSF12A, TNFRSF8, TNFRSF9, TNFSF12, TNFSF12-TNFSF13, TNFSF13, TNFSF15,
TNFSF9, TNNC2, TNP2, TNRC6A, TOM1L1, TOMM7, TPD52, TPM1, TPM4, TPO, TRAF3, TRAK1, TRAPPC3, TRDMT1, TREH, TREML2, TRIB2, TRIL, TRIM3, TRIM34, TRIM45, TRIM55, TRIM56, TRIM59, TRIM6,
TRIM71, TRPM6, TRPV2, TRPV4, TSEN15, TSGA10IP, TSLP, TSNAX, TSPO, TTI1, TTL, TTLL10, TTLL13, TTLL6, TUBB4A, TWF2, TWIST1, TXNIP, TYMS, U2AF1L4, UBAP2, UBE2E2, UBE2H, UBE2QL1, UBE2S,
UBXN11, UCHL1, UCK2, UCP2, UGT8, ULBP1, ULBP2, ULBP3, UNC45B, UNC5C, UNC93A, UNK, UPK2, USH1C, USP21, USP24, USP44, UST, VANGL1, VASH1, VASP, VDR, VGLL3, VSIG2, VSNL1,
VTCN1, WDR49, WDR81, WDR86, WFDC2, WFDC9, WNT9A, XAF1, XKR7, XKR8, XRCC1, YEATS2, YIPF1, YWHAH, ZBED3, ZBTB34, ZBTB45, ZBTB47, ZBTB8A, ZC3H12A, ZDHHC17, ZDHHC20, ZFAND3, ZFHX4, ZFP36,
ZFR2, ZG16, ZIK1, ZNF146, ZNF205, ZNF281, ZNF292, ZNF366, ZNF398, ZNF423, ZNF462, ZNF48, ZNF579, ZNF580, ZNF644, ZNF648, ZNF672, ZNF683, ZNF697, ZNF787

Gene list: H2BK20ac H1
